# ataxia-telangiectasia-like disorder 2

Organism: Rattus norvegicus
Source: Alliance of Genome Resources disease annotations
Evidence codes: IEA electronic annotation

An autosomal recessive cerebellar ataxia that is characterized by developmental delay, ataxia, and sensorineural hearing loss and that has material basis in homozygous mutation in the PCNA gene on chromosome 20p12.

Associated genes (1):
- Pcna (proliferating cell nuclear antigen): implicated via orthology, IEA based on PCNA (Hsa)

Identifier: DOID:0081385
Synonyms: ATLD2; PCNA-related condition; PCNA-related progressive neurodegenerative photosensitivity syndrome
Parent terms: is a Ataxia Telangiectasia Like Disorder
